# SECRETORY GRANULE

Organism: Homo sapiens
Source: Enrichr library COMPARTMENTS Curated 2025
Set type: proteins located in a subcellular compartment
Resource: https://compartments.jensenlab.org/Search

Genes (772):
A1BG, A2M, ABCA12, ABCA13, ABCA3, ABCC4, ACAA1, ACLY, ACP3, ACR, ACRBP, ACRV1, ACTL7A, ACTL9, ACTN1, ACTN2, ACTN4, ACTR10, ACTR1B, ACTR2, ADA2, ADAM10, ADAM8, ADGRE3, ADGRE5,
ADGRG3, AGA, AGL, AGPAT2, AHSG, AIFM2, ALAD, ALDH3B1, ALDOC, ALOX5, AMPD3, ANKRD44, ANO6, ANPEP, ANXA11, ANXA2, ANXA3, AOC1, AP1M1, AP2A2, APAF1, APEH, APLP2, APOA1, APOH,
APOLD1, APOOL, APP, APRT, ARHGAP45, ARHGAP9, ARL8A, ARMC8, ARPC5, ARSA, ASAH1, ASTL, ATAD3B, ATG7, ATP11A, ATP11B, ATP6AP2, ATP6V0A1, ATP6V0C, ATP6V1A, ATP6V1D, ATP8A1, ATP8B4, AZU1, B2M,
B4GALT1, BIN2, BPI, BPIFA2, BRCA2, BST2, C1QTNF1, C3, C3AR1, C5AR1, CA4, CAB39, CABS1, CALML5, CALR, CAND1, CANT1, CAP1, CAPN1, CARTPT, CATSPER3, CATSPER4, CBARP, CCDC136, CCDC62,
CCT2, CCT8, CD109, CD177, CD300A, CD33, CD36, CD44, CD47, CD53, CD55, CD58, CD59, CD63, CD68, CD9, CD93, CDA, CDC37L1, CDC50A, CDK13, CEACAM1, CEACAM21, CEACAM6, CEACAM8,
CEP290, CFAP119, CFAP65, CFP, CHAMP1, CHGA, CHGB, CHI3L1, CHIT1, CHRNB4, CKAP4, CLCN3, CLEC12A, CLEC3B, CLEC4C, CLEC4D, CLEC5A, CLU, CMA1, CMTM6, CNN2, COMMD3, COMMD9, COPB1, COTL1,
CPA4, CPNE1, CPNE3, CPPED1, CR1, CRACR2A, CREG1, CRHBP, CRISP3, CRISPLD2, CSNK2B, CST3, CSTB, CT55, CTSA, CTSB, CTSC, CTSD, CTSG, CTSH, CTSL, CTSS, CTSW, CTSZ, CUZD1,
CXADR, CXCL1, CXCR1, CXCR2, CYB561, CYB5R1, CYB5R3, CYBA, CYBB, CYFIP1, CYLC1, CYRIB, CYSTM1, DBH, DBNL, DDOST, DDX3X, DEFA1, DEFA1B, DEFA3, DEFA4, DEFA5, DEGS1, DENND4C, DERA,
DGAT1, DIAPH1, DKKL1, DLC1, DMBT1, DNAJC13, DNAJC3, DNAJC5, DNASE1L1, DOCK2, DOK3, DPEP3, DPP7, DSG1, DSN1, DSPP, DYNC1H1, DYNC1LI1, DYNLL1, DYNLT1, DYNLT4, EBAG9, ECE1, ECM1, EEF1A1,
EEF2, EGF, EGFL7, ELANE, ENKUR, ENPP4, EPX, EQTN, ERP44, EXOC3, EXOC3L1, F13A1, F5, F8, FABP5, FAF2, FAM170B, FAM220A, FAM3C, FBF1, FCAR, FCER1G, FCGR2A, FCN1, FERMT3,
FGA, FGB, FGG, FGL2, FGR, FLG2, FN1, FOLR3, FPR1, FPR2, FRK, FRMPD3, FTH1, FTL, FUCA1, FUCA2, GAA, GALNS, GALP, GAS6, GCA, GCG, GDI2, GGH, GHDC,
GHRHR, GHRL, GLB1, GLIPR1, GLIPR1L1, GLYAT, GM2A, GMFG, GNPDA1, GNS, GOLGA7, GP2, GPR84, GRN, GSDMD, GSN, GSTP1, GTPBP2, GUSB, GYG1, GZMK, HBB, HEBP2, HEXA, HEXB,
HGSNAT, HILPDA, HLA-B, HLA-C, HMGB1, HMOX2, HOOK3, HPS4, HPSE, HRNR, HSP90AA1, HSP90AB1, HSPA1A, HSPA1B, HSPA6, HSPA8, HSPD1, HUWE1, HVCN1, HYAL3, ICA1, IDH1, IFT20, IGF1, IGF2,
IGF2R, IL4I1, ILF2, IMPDH1, IMPDH2, INS, IQCF1, IQGAP1, IQGAP2, IQUB, IRAG2, ISLR, IST1, ITGA2B, ITGAL, ITGAM, ITGAV, ITGAX, ITGB2, ITGB3, ITIH3, ITIH4, ITM2C, ITPR1, ITPR2,
ITPR3, IZUMO1, IZUMO3, JUP, KCMF1, KCNAB2, KIAA1210, KIF1A, KLK1, KLK10, KLK11, KLK12, KLK13, KLK14, KLK15, KLK2, KLK4, KLK5, KLK6, KLK8, KLK9, KLKB1, KNG1, KNL1, KPNB1,
KRT1, KRTDAP, LACRT, LAIR1, LAMP1, LAMP2, LAMP3, LAMTOR1, LAMTOR2, LAMTOR3, LCN2, LEFTY2, LGALS3, LGALS3BP, LHFPL2, LILRA6, LILRB2, LOC112694756, LOC124905743, LPCAT1, LRG1, LRGUK, LRRC7, LTA4H, LTF,
LY6G6F, LY6K, LYZ, LYZL4, LYZL6, MAGED2, MAGT1, MAN2B1, MANBA, MAPK1, MAPK14, MCEMP1, MGAM, MGST1, MLEC, MMP12, MMP28, MMP8, MMP9, MMRN1, MNDA, MOSPD2, MOXD1, MPO, MROH2B,
MS4A3, MVP, MYCBP2, MYH9, MYO5A, MYRIP, NAPRT, NAPSA, NAT8, NBEAL2, NCKAP1L, NCSTN, NDUFA2, NDUFC2, NFAM1, NFASC, NFKB1, NHLRC2, NHLRC3, NIT2, NLRP3, NLRP5, NME2, NPC2, NPY,
NRAS, OLA1, OLFM4, OLR1, ORM1, ORM2, ORMDL3, OSBP2, OSCAR, OSTF1, OXT, P2RX1, PA2G4, PADI2, PADI6, PAFAH1B2, PATE4, PCDH7, PCSK1, PCSK4, PCYOX1L, PDAP1, PDGFA, PDGFB, PDXK,
PDYN, PECAM1, PF4, PFKL, PGAM4, PGAP1, PGLYRP1, PGM1, PGM2, PGRMC1, PHACTR2, PIGR, PIKFYVE, PKM, PKP1, PLA2G10, PLAC8, PLAU, PLAUR, PLEKHO2, PLG, PLPPR3, POMC, PPBP, PPFIA3,
PPIA, PPIE, PPY, PRCP, PRDX4, PRDX5, PRKCA, PRKCD, PRKCSH, PROS1, PRSS2, PRSS3, PRSS37, PRSS55, PRSS57, PRSS58, PRTN3, PSEN1, PSMA2, PSMA5, PSMB1, PSMB7, PSMC2, PSMC3, PSMD1,
PSMD11, PSMD12, PSMD13, PSMD14, PSMD2, PSMD3, PSMD6, PSMD7, PTAFR, PTGES2, PTPN6, PTPRB, PTPRC, PTPRJ, PTPRN, PTPRN2, PTX3, PYCARD, PYGB, PYGL, QPCT, QSOX1, RAB10, RAB11FIP5, RAB13,
RAB14, RAB18, RAB24, RAB26, RAB27A, RAB27B, RAB2B, RAB31, RAB37, RAB3A, RAB3D, RAB44, RAB4A, RAB4B, RAB5B, RAB5C, RAB6A, RAB7A, RAB9B, RAP1A, RAP1B, RAP2B, RAP2C, RARRES2, RCAN1,
RETN, RHOA, RHOF, RHOG, RNASE1, RNASE2, RNASE3, RNASET2, ROCK1, RPH3A, S100A11, S100A12, S100A7, S100A8, S100A9, S100P, SCAMP1, SCCPDH, SCG2, SCG3, SCG5, SCNN1A, SDCBP, SELENOP, SELL,
SEPTIN14, SERPINA1, SERPINA3, SERPINA4, SERPINA5, SERPINB1, SERPINB10, SERPINB12, SERPINB3, SERPINB6, SERPINE1, SERPINE2, SERPINF2, SERPING1, SFTPA1, SFTPA2, SFTPB, SFTPC, SGPP2, SIGLEC14, SIGLEC5, SIGLEC9, SIRPA, SIRPB1, SLC11A1,
SLC15A4, SLC17A9, SLC18A1, SLC18A2, SLC18B1, SLC27A2, SLC2A3, SLC2A4, SLC2A5, SLC30A2, SLC30A5, SLC30A8, SLC44A2, SLC48A1, SLC6A5, SLC6A9, SLC9A8, SLCO4C1, SLPI, SNAP23, SNAP25, SNAP29, SNAPIN, SOS1, SPACA1,
SPACA3, SPACA4, SPACA5, SPACA5B, SPACA7, SPACA9, SPAG17, SPAG6, SPAM1, SPARC, SPATA1, SPESP1, SPINK2, SPINK5, SPRR2A, SPRR2B, SPTAN1, SPX, SRGN, SRP14, STBD1, STING1, STK10, STK11IP, STOM,
STX3, STX4, STX7, STXBP1, STXBP2, STXBP3, SURF4, SVIP, SYNGR1, SYT1, SYT2, SYT4, SYT5, SYT8, SYT9, SYTL4, TARM1, TBC1D10C, TCIRG1, TCN1, TCP11, TCP11X2, TEKT3, TEX101, TEX264,
TF, TGFB1, TGFB2, TGFB3, THBS1, THBS2, TIMP1, TIMP2, TIMP3, TINAGL1, TLR2, TMBIM1, TMC6, TMED10, TMED2, TMED7-TICAM2, TMEM179B, TMEM184A, TMEM190, TMEM63A, TMEM63B, TMEM95, TMPRSS12, TMPRSS4, TMSB4X,
TMT1A, TMX3, TNFAIP6, TNFRSF1B, TOLLIP, TOM1, TOR1A, TOR4A, TRAPPC1, TREML1, TRH, TRIM36, TRPM2, TSPAN14, TTR, TUBB, TUBB4B, TXNDC5, TYROBP, UBR4, UCMA, UNC13D, VAMP1, VAMP2, VAMP7,
VAMP8, VAPA, VAT1, VCL, VCP, VDAC2, VEGFB, VEGFC, VEGFD, VNN1, VPS13A, VPS13B, VPS33B, VPS35L, VTI1B, VWF, WFS1, XRCC5, XRCC6, YPEL5, ZPBP, ZPBP2
